Kinase: MAPK9 (mitogen-activated protein kinase 9)
Species: Homo sapiens
Database: KEA3, NetworKIN library
Content: substrates predicted by NetworKIN

Predicted substrates (127):
- YWHAZ (tyrosine 3-monooxygenase/tryptophan 5-monooxygenase activation protein zeta)
- DUSP1 (dual specificity phosphatase 1)
- PPP1R12A (protein phosphatase 1 regulatory subunit 12A)
- CLDN14 (claudin 14)
- ZHX2 (zinc fingers and homeoboxes 2)
- FOS (Fos proto-oncogene, AP-1 transcription factor subunit)
- SQSTM1 (sequestosome 1)
- TANK (TRAF family member associated NFKB activator)
- APP (amyloid beta precursor protein)
- NFATC2 (nuclear factor of activated T cells 2)
- JAK3 (Janus kinase 3)
- DUSP10 (dual specificity phosphatase 10)
- FOXO4 (forkhead box O4)
- GRB2 (growth factor receptor bound protein 2)
- MCL1 (MCL1 apoptosis regulator, BCL2 family member)
- PDLIM7 (PDZ and LIM domain 7)
- CTNNB1 (catenin beta 1)
- E2F1 (E2F transcription factor 1)
- CRK (CRK proto-oncogene, adaptor protein)
- RELA (RELA proto-oncogene, NF-kB subunit)
- SMAD2 (SMAD family member 2)
- HSPB1 (heat shock protein family B (small) member 1)
- MAP2K1 (mitogen-activated protein kinase kinase 1)
- SRC (SRC proto-oncogene, non-receptor tyrosine kinase)
- MAP2K4 (mitogen-activated protein kinase kinase 4)
- PRKDC (protein kinase, DNA-activated, catalytic subunit)
- ERRFI1 (ERBB receptor feedback inhibitor 1)
- MAP3K10 (mitogen-activated protein kinase kinase kinase 10)
- ATF7IP (activating transcription factor 7 interacting protein)
- CDC25B (cell division cycle 25B)
- RAF1 (Raf-1 proto-oncogene, serine/threonine kinase)
- AATF (apoptosis antagonizing transcription factor)
- RALBP1 (ralA binding protein 1)
- DAXX (death domain associated protein)
- MAP3K7 (mitogen-activated protein kinase kinase kinase 7)
- PXN (paxillin)
- BTK (Bruton tyrosine kinase)
- RPS6KB1 (ribosomal protein S6 kinase B1)
- FOSL1 (FOS like 1, AP-1 transcription factor subunit)
- TP53 (tumor protein p53)
- JDP2 (Jun dimerization protein 2)
- BCL2L1 (BCL2 like 1)
- PTGS2 (prostaglandin-endoperoxide synthase 2)
- FOSL2 (FOS like 2, AP-1 transcription factor subunit)
- MDM4 (MDM4 regulator of p53)
- ELK1 (ETS transcription factor ELK1)
- CDC25C (cell division cycle 25C)
- PARP1 (poly(ADP-ribose) polymerase 1)
- BCL2 (BCL2 apoptosis regulator)
- JUN (Jun proto-oncogene, AP-1 transcription factor subunit)
- DUSP16 (dual specificity phosphatase 16)
- NGFR (nerve growth factor receptor)
- STAT3 (signal transducer and activator of transcription 3)
- HSF1 (heat shock transcription factor 1)
- MAPK8IP1 (mitogen-activated protein kinase 8 interacting protein 1)
- SH3BP5 (SH3 domain binding protein 5)
- PRKD1 (protein kinase D1)
- MAPK10 (mitogen-activated protein kinase 10)
- CCNB1 (cyclin B1)
- BCL2L11 (BCL2 like 11)
- ELK3 (ETS transcription factor ELK3)
- NCK1 (NCK adaptor protein 1)
- HSPA4 (heat shock protein family A (Hsp70) member 4)
- MAP3K20 (mitogen-activated protein kinase kinase kinase 20)
- SMAD3 (SMAD family member 3)
- WDFY1 (WD repeat and FYVE domain containing 1)
- FLNA (filamin A)
- PRKCZ (protein kinase C zeta)
- XPO1 (exportin 1)
- RUNX2 (RUNX family transcription factor 2)
- LTBR (lymphotoxin beta receptor)
- GLI2 (GLI family zinc finger 2)
- SRSF11 (serine and arginine rich splicing factor 11)
- JAK1 (Janus kinase 1)
- DSP (desmoplakin)
- YWHAB (tyrosine 3-monooxygenase/tryptophan 5-monooxygenase activation protein beta)
- TAB1 (TGF-beta activated kinase 1 (MAP3K7) binding protein 1)
- GRB10 (growth factor receptor bound protein 10)
- JUND (JunD proto-oncogene, AP-1 transcription factor subunit)
- BCR (BCR activator of RhoGEF and GTPase)
- CCND1 (cyclin D1)
- MAP3K5 (mitogen-activated protein kinase kinase kinase 5)
- PJA1 (praja ring finger ubiquitin ligase 1)
- MAPK14 (mitogen-activated protein kinase 14)
- RB1 (RB transcriptional corepressor 1)
- FYN (FYN proto-oncogene, Src family tyrosine kinase)
- MTA2 (metastasis associated 1 family member 2)
- CEBPB (CCAAT enhancer binding protein beta)
- IRS1 (insulin receptor substrate 1)
- MAP3K11 (mitogen-activated protein kinase kinase kinase 11)
- MAPKAPK5 (MAPK activated protein kinase 5)
- MAP3K1 (mitogen-activated protein kinase kinase kinase 1)
- LCK (LCK proto-oncogene, Src family tyrosine kinase)
- BECN1 (beclin 1)
- H3-3A (H3.3 histone A)
- MAP2K7 (mitogen-activated protein kinase kinase 7)
- JUNB (JunB proto-oncogene, AP-1 transcription factor subunit)
- TNFRSF1A (TNF receptor superfamily member 1A)
- MAPK8 (mitogen-activated protein kinase 8)
- IRAK3 (interleukin 1 receptor associated kinase 3)
- DLX5 (distal-less homeobox 5)
- MAPK8IP2 (mitogen-activated protein kinase 8 interacting protein 2)
- IRF3 (interferon regulatory factor 3)
- FAS (Fas cell surface death receptor)
- CDC42EP2 (CDC42 effector protein 2)
- MAPK8IP3 (mitogen-activated protein kinase 8 interacting protein 3)
- NFATC3 (nuclear factor of activated T cells 3)
- BAD (BCL2 associated agonist of cell death)
- PLA2G4A (phospholipase A2 group IVA)
- KLC2 (kinesin light chain 2)
- ARRB2 (arrestin beta 2)
- ATF2 (activating transcription factor 2)
- IKBKG (inhibitor of nuclear factor kappa B kinase regulatory subunit gamma)
- MYC (MYC proto-oncogene, bHLH transcription factor)
- HIF1A (hypoxia inducible factor 1 subunit alpha)
- DBF4 (DBF4-CDC7 kinase regulatory subunit)
- POLDIP3 (DNA polymerase delta interacting protein 3)
- YWHAQ (tyrosine 3-monooxygenase/tryptophan 5-monooxygenase activation protein theta)
- TOB1 (transducer of ERBB2, 1)
- CDC42EP4 (CDC42 effector protein 4)
- BAZ1B (bromodomain adjacent to zinc finger domain 1B)
- RRN3 (RNA polymerase I transcription factor RRN3)
- MAPK9 (mitogen-activated protein kinase 9)
- EEF2K (eukaryotic elongation factor 2 kinase)
- HSPA12B (heat shock protein family A (Hsp70) member 12B)
- MAVS (mitochondrial antiviral signaling protein)
- ATF7 (activating transcription factor 7)
